regulation of opioid receptor signaling pathway
Bos taurus, Gene Ontology annotations

Any process that modulates the frequency, rate or extent of opioid receptor signaling pathway.

Identifier: GO:2000474
Synonyms: regulation of opioid receptor signalling pathway
Parent terms: is a regulation of G protein-coupled receptor signaling pathway
Regulates: regulates G protein-coupled opioid receptor signaling pathway
Aspect: biological process
Evidence codes: IEA electronic annotation; ISS sequence or structural similarity

Genes annotated directly (2):
- SYP (synaptophysin): involved in, ISS
- PPP1R9B (protein phosphatase 1 regulatory subunit 9B): involved in, IEA
